Organism: Homo sapiens
Source: Harmonizome dataset MiRTarBase microRNA Targets
Set type: microRNA
Association: target gene-microRNA associations from low-throughput or high-throughput microRNA targeting studies
Measurement: association by data aggregation

Genes (87):
ADORA2B ANKRD2 ANKRD52 ATN1 ATP7B BAZ2A BRAT1 C1orf74 CALM3 CCND3 CCNT1 CEP192 CRACD CTSB CUL1 CUL4B CYP1B1 CYP3A4 DDX17 DIAPH1 DPF1 DUSP5 EDNRA EHMT2 EML1
EYA4 FAABTP FASN GALNT11 GNB4 H1-2 H3C15 HNRNPA2B1 HNRNPF HNRNPU INPPL1 KHDRBS1 KHSRP KIF1B LAPTM4B LCOR LMF2 LRIG3 MAPK9 MDH2 MMP13 MTMR3 NDUFS6 NOTCH1 NOTCH2
NPEPPS PAX3 PAX7 PAXBP1 POGZ PPARG PRPF8 PRR3 PTGR3 RAB3B RAPGEF1 RGMB RPL19 RPS15A RPS24 RPTOR SEC16A SLC25A5 SLC43A1 SLC5A6 SNX19 SPAG9 SRCAP ST14 SUPV3L1
TBC1D9 THOC3 TMTC1 TRAPPC2B TSR1 UBA1 UBXN1 UTP14A VDR ZC3H11A ZMYND11 ZNF45

Gene list: hsa-miR-27b-3p
Link: http://mirtarbase.mbc.nctu.edu.tw/php/detail.php?mirtid=MIRT006547
